Organism: Homo sapiens
Source: Enrichr library lncHUB lncRNA Co-Expression
Set type: genes whose expression correlates most with the named gene across public RNA-seq samples
Resource: https://amp.pharm.mssm.edu/lnchub/

Genes (100):
ASPDH, C4BPB, INHBC, HAAO, UGT2B10, LPA, ALB, ABCG5, C6, ASGR1, PLA2G12B, ABCG8, AGXT, MLXIPL, CDO1, CYP4F2, A1BG, PIPOX, SERPINC1, CYP2C8, SARDH, SAA4, PXMP2, CA5A, SLC38A3,
SLC27A5, GCKR, ADH6, ASGR2, MTTP, IL27, APOC3, F7, C8A, F13B, HAO1, ADH1A, RDH16, PLGLB1, SMLR1, A1CF, CYP8B1, CPB2, AMBP, CFHR1, FTCD, MASP2, SERPINA4, SERPINA10, CPN2,
DAO, ANGPTL3, ARG1, ADH4, MST1, GLTPD2, RIDA, ITIH4, HSD17B6, TFR2, PLG, SLC2A2, F9, RBP4, PON1, KLKB1, F2, LEAP2, ACOT12, RGN, ITIH1, ANG, GYS2, NR1I3, PLGLB2,
SERPIND1, SLC22A25, PROZ, F12, PROC, SLC38A4, ACSM5, APOA5, AFM, F11, HPR, ABCC6, OTC, SLC10A1, ITIH3, SLC22A1, SLCO1B1, CFHR2, GLYCTK, MAT1A, PAH, HPX, C8B, SERPINF2, UPB1

Set: LINC00574
